# neurodevelopmental disorder with cerebellar hypoplasia and spasticity

Organism: Homo sapiens
Source: GenCC gene-disease validity submissions

Genes (1):
- INTS8 (integrator complex subunit 8): limited (unknown, Labcorp Genetics (formerly Invitae)) PMID:28542170; limited (autosomal recessive, PanelApp Australia) PMID:28542170

Identifier: MONDO:0032818
